Organism: Homo sapiens
Source: DIANA-TarBase v9

Targets supported by HITS-CLIP (28):
- ASCL1 (achaete-scute family bHLH transcription factor 1)
- BEND5 (BEN domain containing 5)
- BLTP1 (bridge-like lipid transfer protein family member 1)
- CPNE1 (copine 1)
- CREBBP (CREB binding lysine acetyltransferase)
- DCLK1 (doublecortin like kinase 1)
- DIP2B (DIP2 acetate--CoA ligase B (putative))
- DISP2 (dispatched RND transporter family member 2)
- EDEM3 (ER degradation enhancing alpha-mannosidase like protein 3)
- ENSG00000272897
- EYA3 (EYA transcriptional coactivator and phosphatase 3)
- FNBP1L (formin binding protein 1 like)
- GLS (glutaminase)
- HMGXB3 (HMG-box containing 3)
- LAMC1 (laminin subunit gamma 1)
- MAST2 (microtubule associated serine/threonine kinase 2)
- MED28 (mediator complex subunit 28)
- PAFAH1B1 (platelet activating factor acetylhydrolase 1b regulatory subunit 1)
- PLD5 (phospholipase D family member 5)
- PLXNA2 (plexin A2)
- SRPRA (SRP receptor subunit alpha)
- TNR (tenascin R)
- TNRC6C (trinucleotide repeat containing adaptor 6C)
- USP42 (ubiquitin specific peptidase 42)
- USP9X (ubiquitin specific peptidase 9 X-linked)
- VASH1 (vasohibin 1)
- YWHAG (tyrosine 3-monooxygenase/tryptophan 5-monooxygenase activation protein gamma)
- ZFYVE26 (zinc finger FYVE-type containing 26)

microRNA: hsa-miR-4804-5p
